establishment of imaginal disc-derived wing hair orientation (GO:0001737)
Drosophila melanogaster, FlyEnrichr library GO Biological Process 2018

Set type: genes annotated to a Gene Ontology biological process

Genes (24):
app, dco, dgo, ds, dsh, fj, frtz, ft, fy, fz, Galphao, in, LIMK1, Mtl, mwh, par-1, Pgcl, pk, Rac1, Rbsn-5, Rok, scrib, SMC3, tsr
